microRNA set: response to tumor necrosis factor (GO:0034612)
Species: Mus musculus
Database: miEAA, GO Annotations indirect mature

microRNAs (76):
mmu-let-7b-5p mmu-miR-1187 mmu-miR-1197-3p mmu-miR-1198-5p mmu-miR-1199-5p mmu-miR-1224-5p mmu-miR-124-3p mmu-miR-125b-5p mmu-miR-126a-3p mmu-miR-129-1-3p mmu-miR-129-2-3p mmu-miR-136-5p mmu-miR-146a-5p mmu-miR-155-5p mmu-miR-15a-5p mmu-miR-17-5p mmu-miR-181a-5p mmu-miR-181b-5p mmu-miR-1896 mmu-miR-1a-3p mmu-miR-1b-5p mmu-miR-206-3p mmu-miR-297a-5p mmu-miR-297b-3p mmu-miR-297b-5p
mmu-miR-297c-5p mmu-miR-301b-3p mmu-miR-3074-1-3p mmu-miR-3095-5p mmu-miR-30e-5p mmu-miR-324-3p mmu-miR-329-3p mmu-miR-338-5p mmu-miR-340-5p mmu-miR-3471 mmu-miR-3473c mmu-miR-34b-5p mmu-miR-362-3p mmu-miR-375-3p mmu-miR-381-3p mmu-miR-434-3p mmu-miR-466a-3p mmu-miR-466a-5p mmu-miR-466b-3p mmu-miR-466c-3p mmu-miR-466d-3p mmu-miR-466d-5p mmu-miR-466e-3p mmu-miR-466e-5p mmu-miR-466f-3p
mmu-miR-466g mmu-miR-466i-3p mmu-miR-466i-5p mmu-miR-466k mmu-miR-466l-5p mmu-miR-466m-3p mmu-miR-466n-3p mmu-miR-466o-3p mmu-miR-466p-3p mmu-miR-466p-5p mmu-miR-467f mmu-miR-467g mmu-miR-511-3p mmu-miR-5119 mmu-miR-539-3p mmu-miR-669f-3p mmu-miR-669m-3p mmu-miR-705 mmu-miR-7a-5p mmu-miR-7b-5p mmu-miR-871-5p mmu-miR-883a-3p mmu-miR-883a-5p mmu-miR-883b-3p mmu-miR-9-5p
mmu-miR-96-3p
